Transcription factor: gt (giant)
Species: Drosophila melanogaster
Database: TFLink, small- and large-scale evidence

Targets (321):
pyd, oc, Z600, CG34224-RA, gdl-ORF39, CG14506, sta, Drep2, mnd-RE, CG33232-RA, CG1750, NdufV3, Alh-RI, CG1677, qless, Abcd3, ftz, Hibch, Rab5, shn, Apc2-RA, CG4199, ind, gish, Vps8,
ranshi-RA, inc, CG30089, hth, zen, Corp, CG13428, CG13427, Nin, CG33228-RA, EcR, esg, Pburs, Cdc37, CG16815, Pgk, larp, jigr1, dan, CG45089, CG2201, Nepl7, Myt1, CG9331, sbb,
magu, CG31211, snsl, wntD, Egfr, CG15601, RpLP0-like, MFS14, CG5888, wb, Smr, CG2017, E2f1, CG15382, RpL13, CG30403-RB, SdhAL, CG8773, CG18265, CG2162, Drep-2-RC, retn, Pof, ranshi, CG15876,
Mccc2, tun, spo, Cyt-c-p, Miga, chinmo, CG12163, Klp59C, TepIV-RA, cnc, CG46280, Cmpk, DIP-alpha, CG13428-RA, wnd, CenG1A, RhoGEF3, ATPsynC, CG12187-RA, CG12496, CG14185, Fife, RpS30, Act87E, Tom,
E(spl)m5-HLH, CG31522-RD, side-V, rdgBbeta, ASPP, CG12123, Alk, Ac78C, CG1958, pros, scyl, Svil, CG14325, mRpS24, CG13712, ey, CG11050, lbe, abd-A, CG2211, CheA84a, PNPase, heph, Rep, link,
pnr, scw, CG5194, Oseg6, Notum, BobA, Atx-1, CG12702, slp1, mRpL32, Nt5a, CG15533-RA, eve, mas, CG1738, HINT1, ci, Not1-RE, His3.3A, CG34214, cas, spn-F, Coq7, CG42763-RA, CG6329,
CG43394, HmgD, Ctr9, Psc, Smg5, zip, slam, Ect3, Glut4EF, CG13800-RA, aos, gprs, Act5C, fs(1)h, toc-RF, kni, ND-MNLL, chn, sdt, nocte, CtBP, CG14185-RA, sesB, CG12420, tll,
CG13653, pyd-RJ, Not1, CG30403, Kr, blot-RC, sgg, Ufm1, CG12910, mav, PGRP-LD, sim, CG16813, tld, orion, bnk, blot-RB, mRpL2, Ir68a, CG32306-RD, Ank, shd, Pepck2, CG13217, Pdk1,
Apc2, sprt, CG30120, Ac78C-RA, zfh2, wech, ref2-RA, Pino, EndoG, CG42763, BNIP3, CG2059, CG11076, bard, sisA, tsg, shn-RC, Xrp1, CG32717-RA, Alh, CG7841, wb-RB, twi, cic, CG33783,
CG6244, Nrt, sky, CG7120, pnut, Ppa, Egfrap, CG14427, FoxK, myo, drl, Tep4, CG13716, CG43131, blot, bin3, mnd, CG1324, comm2, sdt-RB, CG31522, CG33228, CG2889, Ref2, Dref,
CG5004, pan, PAN3, Ptp4E, Acat1, Usp5, CG15533, p115, Mtpalpha, CG12986, CG7271, Afg3l2, Sin3A, yellow-e3, toc, siz, CG34224, milt, Haspin, fog, CG6574, ATPsynbeta, Dp, pds5, kay,
Dad1, RhoGAPp190, vri, CG13653-RA, yata, CREG, tea, CG34371-RA, BtbVII, Tollo, CG13024, mRpL2-RA, 14-3-3zeta, His3.3B, Gpo1, gdl, Atg4b, slgA, CG33779-RA, sna, CG43702, Cad87A, CG14950-RB, Ir60b, Ptp4E-RC,
CG13713, Bsg, Alhambra, CG7707, CG8960, Hn, spri, sc, CG11551-RA, Tailor, CG12910-RA, wg, D2hgdh, CG44774, Nt5c, CG8034, CG1440, uif, ovo, Letm1, nullo
